SOX11 (SRY-box transcription factor 11)
Homo sapiens, ChEA3, Enrichr query co-occurrence library

Content: the 300 genes that most often appear with the factor in gene lists submitted for enrichment analysis

Co-occurring genes (298):
SOX4, PXDN, EFNB2, EGR1, CDH2, VCAN, DPYSL3, AURKB, NCOA3, MEIS2, NFIB, TUBB2B, SOX9, FZD9, DPYSL2, DUSP6, ID2, BCL11A, FOS, CDH11, CCND2, NREP, NCAM1, RRM2, ID4,
BASP1, RUNX1T1, NNAT, IGFBP3, BHLHE40, MARCKS, TOP2A, EPHA4, MEST, CDKN1A, NR2F2, COL4A1, TNC, SFRP1, CCND1, ELAVL2, ID3, FBN2, JUN, STMN1, GJA1, MARCKSL1, CRMP1, MKI67, SEMA6A,
RND3, CADM1, ENC1, MAP1B, PTN, LRIG1, IGFBP5, SOX2, TCF7L2, CXCL12, FST, AUTS2, STMN2, NR2F1, LPAR1, CCN1, NPTX2, IGFBP2, VIM, GAP43, DUSP4, DLEC1, MYCN, DCX, CCN2,
NFIA, ROBO1, THBS1, COL11A1, MEX3A, COL1A1, HMGA2, FN1, CXXC1, BCL11B, INHBA, COL5A1, CACNA1A, TOX3, EDNRB, CXCR4, MN1, PTP4A3, TGFB2, JAG1, SULF1, ZEB2, CENPF, DCLK1, PCDH18,
ADAMTS1, EGR2, ARL4C, KIF5C, DBN1, PBX1, MYC, HOOK2, EZH2, PHLDA1, SERPINB8, METAP2, DDIT4, PEG10, BIRC5, TUBA1A, NELL2, UCHL1, CXCL10, GPM6B, DACH1, CD24, SALL1, SPARC, MMP16,
NES, LEF1, PTPRZ1, NR4A2, GLI3, MDK, KLF4, IGF2, EPHA7, CDCA7, COL4A2, WNT5A, COL5A2, ARID4A, TRIB2, FAT4, PCDH7, DUSP12, FLRT3, CELSR1, KIF26B, CHD6, ALCAM, MEIS1, TINAGL1,
SLIT2, POSTN, TUBB3, ZFHX3, GADD45G, SHISA2, PDGFRA, COL1A2, EBF1, ST8SIA2, SGK1, FZD2, NTRK2, COL3A1, DDR2, PTGS2, ZFP36L1, SULF2, TMEM47, ATF3, PSAT1, PLK2, CDK1, FLRT2, HOOK1,
BCAT1, MEX3B, INSM1, ZFHX4, ADAM12, SFRP2, CNTNAP2, MAFB, SERPINE2, IRS2, SOCS2, KIT, PLPP3, ETV1, ROBO2, MAF, AKAP12, GAS1, EFNA5, PLXNA2, CDKN1C, NRP1, LOXL2, VEGFA, LMNB1,
ID1, TIMP3, FOXG1, SPOCK1, GATD3, UBE2C, TENM4, FGFR1, CITED2, FABP7, PCDH17, BMP2, LIMCH1, EBF3, KIF1A, OLFM1, NEFL, ABCA1, GFRA1, FAT3, PROX1, CDH4, CSRP2, NUAK1, SEMA3C,
F2R, ONECUT2, HAS2, RGS2, SLC7A11, NAV2, MEF2C, CRABP2, FSCN1, CTHRC1, LGALSL, SEMA6D, CCNA2, ZIC1, GABRB3, PRSS23, CPE, CELF2, BACH2, HHAT, FABP5P1, OSER1, NRCAM, RHOB, GLI2,
INHBB, GATA3, PCDHB16, UHRF1, PBK, CYP1B1, PKIA, EPHA3, LPL, PLAGL1, ISL1, FAT1, FOXC1, SOX5, GNG2, PTPRD, SATB2, CCNB2, CACNA2D1, TAGLN, HMGB2, COL12A1, SMIM29, BDNF, BEX1,
CDH6, PDZRN3, PODXL, PEG3, RTN1, DPYSL5, GPM6A, NPRL3, CNTN1, FOSB, FXYD6, CKS2, RGS4, ZNF462, CRABP1, MFAP2, UNC5B, PMEPA1, GRB10, TPBG, PRRX1, IGF1R, SATB1
